Organism: Homo sapiens
Source: GenCC gene-disease validity submissions

Genes (1):
- RBPJ (recombination signal binding protein for immunoglobulin kappa J region): moderate (autosomal dominant, Ambry Genetics); strong (autosomal dominant, Labcorp Genetics (formerly Invitae)) PMID:240680 PMID:22883147; strong (autosomal dominant, G2P) PMID:22883147 PMID:28160419; strong (autosomal dominant, PanelApp Australia) PMID:22883147 PMID:29924900

Disease: Adams-Oliver syndrome 3
Identifier: MONDO:0013895
